Organism: Bos taurus
Source: Gene Ontology annotations
Aspect: biological process
Evidence codes: IBA biological aspect of ancestor; IEA electronic annotation

Genes annotated directly (2):
- APOB (apolipoprotein B): involved in, IBA
- SIRT1 (sirtuin 1): involved in, IEA

GO term: triglyceride mobilization
The release of triglycerides, any triester of glycerol, from storage within cells or tissues, making them available for metabolism.
Identifier: GO:0006642
Synonyms: triacylglycerol mobilization
Parent terms: is a triglyceride metabolic process
